Disease: Pituitary-dependent Cushing's disease
Species: Homo sapiens
Database: DisGeNET, all sources
UMLS: C0221406
Class: Disease or Syndrome

Score 0.3 or more (5):
USP8, POMC, PPARG, AIP, CDH23

Score 0.1 to 0.3 (5):
- SCG5 (secretogranin V)
- CRH (corticotropin releasing hormone)
- GNAI2 (G protein subunit alpha i2)
- NR3C1 (nuclear receptor subfamily 3 group C member 1)
- SST (somatostatin)

Score below 0.1, mostly text-mined (105):
- EGFR (epidermal growth factor receptor)
- GH1 (growth hormone 1)
- MEN1 (menin 1)
- CDKN2A (cyclin dependent kinase inhibitor 2A)
- GHRL (ghrelin and obestatin prepropeptide)
- H3P10 (H3 histone pseudogene 10)
- AVPR1B (arginine vasopressin receptor 1B)
- BGLAP (bone gamma-carboxyglutamate protein)
- BRAF (B-Raf proto-oncogene, serine/threonine kinase)
- SERPINA6 (serpin family A member 6)
- CDKN1B (cyclin dependent kinase inhibitor 1B)
- CYP11B1 (cytochrome P450 family 11 subfamily B member 1)
- E2F1 (E2F transcription factor 1)
- GHSR (growth hormone secretagogue receptor)
- GIP (gastric inhibitory polypeptide)
- GNAS (GNAS complex locus)
- HDAC2 (histone deacetylase 2)
- HSD11B2 (hydroxysteroid 11-beta dehydrogenase 2)
- HSP90AA1 (heat shock protein 90 alpha family class A member 1)
- IL6 (interleukin 6)
- MC2R (melanocortin 2 receptor)
- PCSK1 (proprotein convertase subtilisin/kexin type 1)
- PRKAR1A (protein kinase cAMP-dependent type I regulatory subunit alpha)
- PRL (prolactin)
- SMARCA4 (SWI/SNF related BAF chromatin remodeling complex subunit ATPase 4)
- SSTR1 (somatostatin receptor 1)
- SSTR2 (somatostatin receptor 2)
- SSTR5 (somatostatin receptor 5)
- NR2C2 (nuclear receptor subfamily 2 group C member 2)
- TBX19 (T-box transcription factor 19)
- DICER1 (dicer 1, ribonuclease III)
- SMUG1 (single-strand-selective monofunctional uracil-DNA glycosylase 1)
- RNU1-1 (RNA, U1 small nuclear 1)
- GBA3 (glucosylceramidase beta 3 (gene/pseudogene))
- USP48 (ubiquitin specific peptidase 48)
- CABLES1 (Cdk5 and Abl enzyme substrate 1)
- ABL1 (ABL proto-oncogene 1, non-receptor tyrosine kinase)
- AGRP (agouti related neuropeptide)
- APOA1 (apolipoprotein A1)
- APOB (apolipoprotein B)
- KLK3 (kallikrein related peptidase 3)
- CCND1 (cyclin D1)
- BCL2 (BCL2 apoptosis regulator)
- BMP4 (bone morphogenetic protein 4)
- CD14 (CD14 molecule)
- CIRBP (cold inducible RNA binding protein)
- CNC2 (Carney complex type 2, multiple neoplasia and lentiginosis)
- COX8A (cytochrome c oxidase subunit 8A)
- CRHBP (corticotropin releasing hormone binding protein)
- CRHR1 (corticotropin releasing hormone receptor 1)
- DRD2 (dopamine receptor D2)
- EGF (epidermal growth factor)
- EPHB2 (EPH receptor B2)
- FGFR4 (fibroblast growth factor receptor 4)
- GHR (growth hormone receptor)
- NR4A1 (nuclear receptor subfamily 4 group A member 1)
- HSD11B1 (hydroxysteroid 11-beta dehydrogenase 1)
- HSF1 (heat shock transcription factor 1)
- IGF1 (insulin like growth factor 1)
- IL1B (interleukin 1 beta)
- KRT5 (keratin 5)
- LIFR (LIF receptor subunit alpha)
- SMCP (sperm mitochondria associated cysteine rich protein)
- MGMT (O-6-methylguanine-DNA methyltransferase)
- MSH2 (mutS homolog 2)
- NDUFA2 (NADH:ubiquinone oxidoreductase subunit A2)
- NEUROD1 (neuronal differentiation 1)
- SERPINE1 (serpin family E member 1)
- SERPINB2 (serpin family B member 2)
- CNTN3 (contactin 3)
- PAX7 (paired box 7)
- PCNA (proliferating cell nuclear antigen)
- PCSK2 (proprotein convertase subtilisin/kexin type 2)
- POU1F1 (POU class 1 homeobox 1)
- PPARA (peroxisome proliferator activated receptor alpha)
- PRKACA (protein kinase cAMP-activated catalytic subunit alpha)
- MAPK1 (mitogen-activated protein kinase 1)
- MAP2K7 (mitogen-activated protein kinase kinase 7)
- BRD2 (bromodomain containing 2)
- RNU1-4 (RNA, U1 small nuclear 4)
- SFRP2 (secreted frizzled related protein 2)
- SLC8A1 (solute carrier family 8 member A1)
- SLC20A1 (solute carrier family 20 member 1)
- SMS (spermine synthase)
- SP1 (Sp1 transcription factor)
- STAT3 (signal transducer and activator of transcription 3)
- THBS1 (thrombospondin 1)
- TP53 (tumor protein p53)
- TP73 (tumor protein p73)
- CRISP2 (cysteine rich secretory protein 2)
- VDR (vitamin D receptor)
- VIM (vimentin)
- LPXN (leupaxin)
- MED7 (mediator complex subunit 7)
- CIB1 (calcium and integrin binding 1)
- CHEK2 (checkpoint kinase 2)
- CD274 (CD274 molecule)
- MOCOS (molybdenum cofactor sulfurase)
- ZC4H2 (zinc finger C4H2-type containing)
- ARHGAP24 (Rho GTPase activating protein 24)
- SPZ1 (spermatogenic leucine zipper 1)
- RSS
- PRSS55 (serine protease 55)
- MIR449C (microRNA 449c)
- LINC02210-CRHR1 (LINC02210-CRHR1 readthrough)
